GO term: RNA polymerase I core binding
Species: Xenopus laevis
Database: Gene Ontology annotations
Description: Binding to a RNA polymerase I core enzyme, a multisubunit eukaryotic nuclear RNA polymerase typically composed of seventeen subunits.
Identifier: GO:0001042
Parent terms: is a RNA polymerase core enzyme binding
Aspect: molecular function
Evidence codes: ISS sequence or structural similarity

Genes annotated directly (1):
- spty2d1.S (SPT2 chromatin protein domain containing 1 S homeolog): enables, ISS
